17761679-Table1
Homo sapiens, Harmonizome dataset GeneSigDB Published Gene Signatures

Study: PMID:17761679
Link: http://genesigdb.org/genesigdb/signaturedetail.jsp?signatureId=17761679-Table1
Set type: PubMedID
Association: gene-PubMedID associations by PubMedID of publication reporting gene signature
Measurement: association by data aggregation

Genes (74):
PCSK1 IMPA1 TOM1L2 PLA2G6 KLF7 PPP2R2C RAB10 TRAPPC2 PRKCE VAPB GLUD1 PCLO FYN CDK8 MYBL2 CDH24 PRKCA ABCC8 SYT7 PGAM1 PCCB CCNB1 ID3 PARVB NEUROD1
ST18 PI4K2B MYT1 PAX6 SNTG1 PDE4B SYN1 TXN ICA1 INPP5F VAMP8 RAB3IP PBX1 PCSK2 TP53 ANAPC5 EPB41 SNTB2 MARK2 RAB21 SLC5A1 PAK1 HES6 CASP3 ENO1
NDUFB8 FADD ISL1 RPH3A BCL7B ATP6V0A1 PDE10A NEGR1 KAT7 ATP5F1B CHM SYT13 SLC2A3 PFN2 PIK3C2G MYH9 PSEN2 IL1R1 NKX2-2 G6PC2 SYT11 ATP5MC2 MDH1 HMGCR
